Organism: Homo sapiens
Source: Alliance of Genome Resources disease annotations
Evidence codes: IAGP association of genotype and phenotype

Associated genes (1):
- AP4E1 (adaptor related protein complex 4 subunit epsilon 1): implicated, IAGP

Disease: stuttering
An articulation disorder characterized by involuntary sound repetition and disruption or blocking of speech.
Identifier: DOID:0060243
Synonyms: acquired stuttering; adult stuttering; childhood stuttering; developmental stuttering; familial persistent stuttering; stammering
Parent terms: is a articulation disorder
